violaceol I biosynthetic process
Aspergillus nidulans FGSC A4, Gene Ontology annotations

The chemical reactions and pathways resulting in the formation of violaceol I.

Identifier: GO:1900590
Synonyms: violaceol I anabolism; violaceol I biosynthesis; violaceol I formation; violaceol I synthesis
Parent terms: is a catechol-containing compound biosynthetic process; is a secondary metabolite biosynthetic process; is a violaceol I metabolic process; is a ether biosynthetic process
Aspect: biological process
Evidence codes: IMP mutant phenotype

Genes annotated directly (1):
- orsA: acts upstream of or within, IMP PMID:21658102
